Organism: Arabidopsis thaliana
Source: Gene Ontology annotations
Aspect: biological process
Evidence codes: IBA biological aspect of ancestor; IDA direct assay; IEA electronic annotation; IMP mutant phenotype; TAS traceable author statement

Genes annotated directly (7):
- SAHH2 (S-adenosyl-l-homocysteine (SAH) hydrolase 2): involved in, IBA
- MTK (S-methyl-5-thioribose kinase): acts upstream of or within, TAS PMID:17144895
- HOG1 (S-adenosyl-L-homocysteine hydrolase): involved in, IBA
- AT2G05830 (NagB/RpiA/CoA transferase-like superfamily protein): involved in, IBA; IEA
- ATB' GAMMA (Protein phosphatase 2A regulatory B subunit family protein): acts upstream of or within, IMP PMID:27598402
- AT4G34840 (Phosphorylase superfamily protein): acts upstream of or within, IDA PMID:18342331 | involved in, IEA
- MTN1 (methylthioadenosine nucleosidase 1): acts upstream of or within, IDA PMID:18342331 | involved in, IEA

Genes annotated directly: involved in, IEA; IBA (5):
ARD3, ATARD2, AT5G53850, ARD1, ARD4

GO term: L-methionine cycle
A cyclic series of interconversions involving S-adenosyl-L-homocysteine, L-homocysteine, L-methionine and S-adenosyl-L-methionine (SAM). Couples utilization of the methyl group of SAM with recycling of the homocysteinyl group and regeneration of L-methionine.
Identifier: GO:0033353
Synonyms: activated methyl cycle; S-adenosylmethionine cycle; SAM cycle
Parent terms: is a L-methionine metabolic process; is a modified amino acid metabolic process; is a purine ribonucleoside metabolic process; is a S-adenosylmethionine metabolic process; is a homocysteine metabolic process
